# calcaneus

Organism: Mus musculus
Source: Alliance of Genome Resources curated wild-type expression
Aspect: anatomical structure

Genes expressed here (3):
- Adamtsl2 (ADAMTS-like 2): (TS25, RNA in situ) PMID:17509843
- Hoxa11 (homeobox A11): (TS23, RNA in situ) PMID:34010606; (TS23, knock-in reporter) PMID:34010606
- Smo (smoothened, frizzled class receptor): (TS24, RNA in situ) PMID:10208865

Identifier: EMAPA:19134
Synonyms: calcaneum
Parent terms: is a tarsal bone
